Ramipril Metabolism Pathway
Homo sapiens, SMPDB, Enrichment Map gene sets

Identifier: SMP0000597

Genes (1):
ACE
